Organism: Homo sapiens
Source: Enrichr library IDG Drug Targets 2022
Set type: protein targets of a drug or compound
Resource: https://drugcentral.org/

Genes (16):
CA1 CA6 CA13 CA9 CA2 CA3 F2 CA4 CA7 CA5A PLAU SLC2A4 CA14 CA5B CA12 XDH

Set: Silymarin
